Organism: Homo sapiens
Source: Enrichr library ARCHS4 TFs Coexp
Set type: genes whose expression correlates most with the named gene across public RNA-seq samples
Resource: http://amp.pharm.mssm.edu/archs4

Genes (299):
SERF1B, PDCD5, PINX1, PPAT, PCNA, TXNDC17, MAD2L1, EIF4E, ATP5PF, BCAS2, CLSPN, TCEAL8, HAUS1, CXADR, CPSF3, CEP57, USP1, BTF3L4, SSB, RFC3, OSTC, CETN3, GCSH, PSMG1, RPP30,
SRSF3, BEX3, RPS18, NDUFAB1, MCM6, MRPL39, NDUFB3, AP000361.2, MRPL13, UBE2N, GLRX3, SUMO1, SNRPG, DPM1, MRPL50, BARD1, SRP9, NDUFA6, RNF2, OIP5, RPS23, SRP14, XKR5, NPM1, RFC5,
EXOSC9, HDAC2, ATP11C, CCT8, TBPL1, RPL6P12, RP11-546B8.5, RPA3, WDR76, ILF2, RNASEH2A, TAF9, NDUFC1, RAMAC, RAD51AP1, TOMM5, IDH1, RO60, CIAO2A, BCCIP, CALM2, GTF2A2, CCNC, MNAT1, GMNN,
MND1, MCM10, HMGN3, SAAL1, RPL15, GLO1, MZT1, DCAF13, COPS3, MSH2, SUB1, DLD, POMP, CENPU, COX6A1, SNRPB2, CDCA7, PAICS, TPM3P4, UCHL3, RP11-1277A3.2, SSBP1, EIF1AXP1, APOO, CDC123,
SAP18P2, SPCS1, CCT2, RFC4, AC009963.5, ACTR6, RBM8A, NDUFC2, TPI1, SEM1, CNBP, HAT1, RSL1D1, RP3-455J7.3, RPL5P20, PAK1IP1, SNRPD1, RBIS, SNRPF, RPF1, HELLS, NUF2, SAP18, PSMA4, RP11-345J4.5,
MRPL15, RPL32P33, IPO11, CENPQ, CTD-2515H24.1, UBE2V2, PRIM1, PPA2, SUMO2, MRPL14, RPL36AP51, HNRNPA1, UQCRH, PRPF40A, TMEM14C, TRMT10C, MPHOSPH6, RPS10P14, RP11-77G22.2, EIF2S3, AK6, CACYBP, PCLAF, DSCC1, MAGOHB,
SNRPC, PPA1, SNRPD2, PARPBP, SLIRP, NUP37, PPIL4, C11orf58, IER3IP1, PSMA2, ALG8, BRIX1, SMS, DPY30, AC004453.8, TBCA, AC092610.12, SIGLEC17P, AF224669.3, RPL23AP12, ZWINT, SNRPA1, SRSF7, ATP5PB, CSE1L,
ACAT2, CHEK1, CYCSP45, TPM3P2, GGCT, NAE1, MIS18A, MRPS9, TIMCC, CKS2, NIF3L1, H2AZ1, PTGES3, MRPS14, HMGB1, PSMB2, SDHAF3, ATG14, GTF3C6, CLNS1A, SGO1, RPL23AP29, ATRAID, ACP1, RTRAF,
ENY2, EIF1AX, RMI1, METTL5, NDUFAF8, CENPN, BOLA1, HSPE1, RP11-122G18.7, COA1, NDUFAF4, NOP58, PARK7, RP11-151H2.3, MORF4L1, BLM, PSMA3, MRPL20, RBBP4, LDHB, SUV39H2, FKBP3, COA6, THYN1, MRPS18C,
HPF1, ATP5PO, RPL37P1, NDUFB6, VBP1, GPN3, AC007283.4, ABRACL, RP11-477G18.2, ATP5MK, UBE2T, SMC3, BUB3, SF3B6, SPCS2, GINS1, SINHCAF, SNRPE, PSMB5, TMX1, EXOSC8, PSMD12, RAN, RP11-467I20.3, TMEM14B,
CHCHD1, SLC25A5, RPL39L, CDK1, SKA3, FANCL, COMMD6, HNRNPR, RPL15P20, PSMB6, WDR43, RPL5P17, GINS2, RPL23AP46, SNRPD3, LSM5, FBXO5, RP13-977J11.5, VRK1, PSMB1, ZNF730, DEPDC1B, LSM8, NDUFA12, ITGB3BP,
EEF1E1, CKS1B, POLR3K, PCGF6, PFDN4, MRPL3, MRPL36, NME1, RBX1, CCDC138, PRDX3, SNRNP40, RP13-258O15.1, PTRH2, PLK4, AC012065.5, CNIH4, EIF3M, MRPL47, LSM3, RPA2, MRPL57, PAIP2, PSMD14

Set: YEATS4 human tf ARCHS4 coexpression
